# transforming growth factor beta receptor binding

Organism: Drosophila melanogaster
Source: Gene Ontology annotations
Aspect: molecular function
Evidence codes: ISS sequence or structural similarity

Binding to a transforming growth factor beta receptor.

Genes annotated directly (1):
- gbb (glass bottom boat): enables, ISS PMID:1924384

Further genes annotated to more specific terms (1):
Fkbp12

Identifier: GO:0005160
Synonyms: TGF-beta receptor binding; TGFbeta receptor binding
Parent terms: is a cytokine receptor binding
Child terms with annotated genes: type I transforming growth factor beta receptor binding (1)
